MAD2L1BP
Homo sapiens, miEAA, NPInter mature

microRNAs (30):
hsa-miR-106a-3p hsa-miR-106b-3p hsa-miR-151a-3p hsa-miR-151b hsa-miR-190a-5p hsa-miR-20b-3p hsa-miR-302a-3p hsa-miR-302b-3p hsa-miR-302d-3p hsa-miR-302e hsa-miR-30b-3p hsa-miR-30d-3p hsa-miR-30e-3p hsa-miR-320b hsa-miR-372-3p hsa-miR-373-3p hsa-miR-376a-3p hsa-miR-376b-3p hsa-miR-382-5p hsa-miR-493-5p hsa-miR-519d-3p hsa-miR-520a-5p hsa-miR-520b-3p hsa-miR-520c-3p hsa-miR-520d-5p
hsa-miR-520e-3p hsa-miR-520f-3p hsa-miR-526b-3p hsa-miR-615-3p hsa-miR-93-3p
